GO term: histone deacetylase activity
Species: Candida parapsilosis CDC317
Database: Gene Ontology annotations
Description: Removal of an acetyl group from a lysine residue in a histone.
Identifier: GO:0004407
Synonyms: histone deacetylase activity (NAD-independent)
Parent terms: is a protein lysine deacetylase activity; is a histone modifying activity
Child terms with annotated genes: histone deacetylase activity, NAD-dependent (1); histone H3K deacetylase activity (3); histone H4K deacetylase activity (2); histone deacetylase activity, hydrolytic mechanism (3)
Aspect: molecular function
Evidence codes: IEA electronic annotation

Genes annotated directly (3):
- CPAR2_803900 (uncharacterized protein): enables, IEA
- HOS2 (histone deacetylase): enables, IEA
- RPD3 (Rpd3p): enables, IEA

Further genes annotated to more specific terms (2):
- HDA1 (histone deacetylase)
- RPD31 (histone deacetylase)
